GOMF_PUTRESCINE_TRANSMEMBRANE_TRANSPORTER_ACTIVITY
Homo sapiens, MSigDB 2026.2.Hs, GO molecular function

putrescine transmembrane transporter activity

Exact source: GO:0015489

Members (6):
ATP13A3, ATP13A4, SLC22A1, SLC22A2, SLC45A4, SLC47A1
